Organism: Homo sapiens
Source: DGIdb

Targets (4):
- GRM4 (glutamate metabotropic receptor 4): modulator; GuideToPharmacology
- NPC1 (NPC intracellular cholesterol transporter 1): DTC
- NPSR1 (neuropeptide S receptor 1): DTC
- RAB9A (RAB9A, member RAS oncogene family): DTC

Compound: VU0080241
